# midgut loop dorsal mesentery

Organism: Mus musculus
Source: Alliance of Genome Resources curated wild-type expression
Aspect: anatomical structure

Genes expressed here (2):
- Popdc2 (popeye domain containing 2): (TS21, knock-in reporter) PMID:18189275
- Wt1 (WT1 transcription factor): (TS17, RNA in situ) PMID:8117616

Identifier: EMAPA:17040
Parent terms: part of midgut loop mesentery
